microRNA set: box H/ACA RNA metabolic process (GO:0033979)
Species: Mus musculus
Database: miEAA, GO Annotations indirect mature

microRNAs (20):
mmu-miR-378a-3p mmu-miR-434-3p mmu-miR-5125 mmu-miR-150-5p mmu-miR-5127 mmu-miR-294-3p mmu-miR-3470b mmu-miR-1971 mmu-miR-340-5p mmu-miR-302a-3p mmu-miR-105 mmu-miR-1896 mmu-miR-291a-3p mmu-miR-501-5p mmu-miR-295-3p mmu-miR-3087-3p mmu-miR-302b-3p mmu-miR-3110-5p mmu-miR-1981-5p mmu-miR-302d-3p
